Organism: Homo sapiens
Source: UniBind robust binding sites (part 2 of 14)
Method: ChIP-seq peaks with a well-placed motif match, within 1000 bases of a transcription start site; from most of the collection's experiments

Genes with a site, most supported first, continued:
CATSPERD, ANKAR, CT75, ENSG00000274269, RTN4R, LZTR1, AC002470.1, WDR82, ENSG00000289520, FBXO4, ANKRD31, CLTB, MEST, XKR4-AS1, RPS20, SNORD54, ENSG00000253603, RNU6-1300P, AZIN1, ENSG00000289653, CDC37L1, CDC37L1-DT, RNLS, ENSG00000289952, MYOF,
TRIM5, ENSG00000255136, VEZT, FGD6, ENSG00000289271, SPNS1, ENSG00000261067, ENSG00000262691, RTN4RL1, TBC1D3P7, MAPT, ENSG00000289599, TRIP10, PALM3, KMT2B, RNF144A, ACY1, MELTF, FRG1, FRG1-DT, IQGAP2, LINC02522, LOC124901582, ENSG00000290106, RP9P,
AF233439.2, OR2W5, RCOR2, PCSK7, RNF214, AC121338.2, ENSG00000272400, MIR4525, SCN1A, BOD1L1, MIR5091, PDS5A, CLOCK, GASK1B, VARS1, TNFAIP3, ENSG00000237499, SYNJ2, AC073314.1, TACC1, SPAAR, PCAT7, JADE3, ENSG00000288597, RPL23AP89,
PLK3, LRRTM3, ENSG00000289325, ENSG00000254610, ENSG00000290995, SH2B3, UBAC2, UBAC2-AS1, DNAH2, ENSG00000264138, CSHL1, DENND1C, ACTR1B, LOC124900516, SMPD4, MZT2B, GSS, MYH7B, ENSG00000289201, ENSG00000272969, PELO, ITGA1, UBTD2, MICA, ENSG00000288587,
MICB, MICB-DT, PCOLCE-AS1, MAMDC2-AS1, TMSB15B, ENSG00000231728, UBQLN4, CTSBP1, CHRM1-AS1, C1QTNF5, ERBB3, UBE2Q2P1, LINC00933, MED11, AC091153.4, H3-3B, LOC400627, HPCAL1, AC009486.1, CNNM3, ENSG00000289135, TMEM74B, WFDC10A, LINC01716, MYT1,
MICAL3, IGLV3-19, ENSG00000287964, ENSG00000232999, NUP205, SARAF, AC044849.1, TMEM64, RAB14, SLC2A8, AL022151.1, AL390195.1, MOV10, POU2F1, ENSG00000272205, ENSG00000223375, USP47, EP400, CCL3-AS1, MADCAM1, ZNF256, ADRA2B, POLR2D, ENSG00000289018, ENSG00000230990,
PLCL2, SHISA5, GMPS, ENSG00000284636, N4BP2, SRF, GSTA4, RN7SK, RP9, AC020743.1, LRRN3, MRPL41, ZFYVE9, CAPN2, IL17D, AL161772.1, OVCA2, AC090617.10, COL1A1, TCF4, ENSG00000282508, CAPN12, RNA5SP95, AC133106.1, APBB2,
CLCN3, TLR3, DDAH2, AL445190.1, YKT6, CAV1, ENSG00000239944, GBX1, H3P32, ROR1, TIPRL, AL359844.1, GRK5, RGS10, PRPF40B, AC007656.2, AC135388.1, ENSG00000225579, AC005519.1, TCAM1P, SAE1, SEPTIN7P8, CENPO, PTRHD1, ICA1L,
ETS2, GAS2L1, POLQ, ENSG00000205794, KIAA1191P1, ENC1, AL645939.5, BAK1, RCAN2, TSPAN12, TRBV5-5, TTC39B, GLRA2, P3H1, TNR, ENSG00000287023, HTR7, MIR6745, GRK2, TPH2, CGRRF1, GFER, PAQR4, LOC100505942, ENSG00000279660,
PMP22, LOC124903931, CARM1, BCAM, NEURL3, ENSG00000226239, AC007663.4, AC093599.1, AADAT, SLC22A23, ENSG00000183674, GPSM3, SLC60A2-DT, SLC60A2, ENSG00000229886, SRI, AC003991.1, TRBV13, LINC01299, AC009902.3, MROH5, LOC124902031, ENSG00000180071, ENSG00000204860, ROR2,
MED14, ENSG00000234636, ENSG00000223714, LOC101926907, ENSG00000226200, AL353660.1, AC010547.2, WIPF2, ADAM17, ENSG00000271855, TNS1, ENSG00000228340, QRICH1, ENSG00000290315, MCIDAS, ENSG00000229401, PPT2, PPT2-EGFL8, LOC100507547, ENSG00000285085, UBR5, DISP3, HTR1D, FAM76A, AL020997.5,
AL109945.1, ENSG00000290013, LRIG2, LRIG2-DT, ATF3, AP2A2, ZFTA, MIRLET7IHG, AC048341.2, ST6GALNAC4P1, ZNF213-AS1, ENSG00000262678, ALOXE3, TMEM221, RSAD2, CMPK2, RN7SL160P, RIF1, IGLV1-36, ENSG00000288806, FGFBP2, CTSO, TRIO, POM121L2, BRD2,
PRSS35, SEMA3D, ENSG00000289175, ZNF706, ENSG00000253633, NDUFB9, TATDN1, ENSG00000237557, CORO2A, PTBP3, RRAGB, ENSG00000225046, CDC20, CDC20-DT, ECHDC2, KMO, CALCP, BTBD18, ASB8, MIRLET7I, LINC01465, TPTE2-AS1, PRSS30P, FAM171A2, WBP2,
CXXC1, ENSG00000278971, ATP8B3, MISP3, CEBPA, CEBPA-DT, TGFA, ENSG00000237166, SPEF1, TOMM22, ENSG00000228274, C3orf36, NLGN1, GATB, PAIP1, SMIM3, HCG27, AL662844.4, ENSG00000231441, LSM5, ENSG00000284627, PARAIL, THEM6, LNCOC1, AC108002.1,
AC244453.2, ENSG00000231424, PARP1, TFAM, QSER1, DGKA, GLTP, AC007834.1, LOC100422641, INAFM2, RCVRN, KCNJ2, ENSG00000264289, FXYD5, LINC01923, BPI, TBX1, IGLV11-55, AC005005.3, IL1RAP, SORCS2, RNF150, RAB32, MTHFD1L, POLR2J4,
ENSG00000273432, ENSG00000290872, PHTF2, TMEM60, AL353732.1, ALDOB, ENSG00000270982, DAB2IP, EIF2S3, ENSG00000228933, GPR3, HPCA, ENSG00000233008, TRMT112, TM7SF2, AP003068.1, CRACR2A, ENSG00000283138, HSD17B6, NEMF, JUP, KCNH4, NXPH3, CYB561, AC103808.1,
STX10, IER2, FAM32A, AC104695.4, LINC01890, CFAP20DC-AS1, PPP4R2, ROPN1, PKD2, ENSG00000286656, ENSG00000289206, JAKMIP2-AS1, G3BP1, LOC100652758, DRD1, BRPF3, ENSG00000246982, PNISR, ENSG00000228506, RNU1-124P, CCN3, ZFX, ZFX-AS1, TSPAN6, ENSG00000237453,
AL161797.1, TASOR2, ENSG00000259869, BATF2, ENSG00000284625, RERG-AS1, ENSG00000258253, COQ10A, CDK17, ENSG00000259003, ENSG00000259054, MIR4709, UBE3A, NAA60, ENSG00000263212, PNMT, LINC01919, KISS1R, ZNF555, ZNF274, PTPN18, ENSG00000280083, ENSG00000224961, MYL9, VSTM2L,
GAPDHP16, AC244250.1, TMEM184B-AS1, LOC124900886, GPX8, HTR1A, ATOX1, ATP6V0E1, ENSG00000285865, UST, ENSG00000244642, ENSG00000233081, ZFAND4, KIFBP, AL592071.1, AC009320.1, PRKAG1, L2HGDH, AC007375.3, IGHV4-80, ZNF48, ENSG00000280254, ENSG00000289729, AC016229.1, FSTL3,
SLC25A23, GDF15, MIR3189, EHD3, IGLV3-32, RFPL2, TMEM158, CNOT6L, MIR145, GABBR1, HTR1E, CYRIB, H3P1, ENSG00000289881, RPP30, CPEB3, MARCHF5, AP001922.6, CAPRIN2, FGD4, RAB3IP, SIPA1L1-AS1, TGFB3, GDPGP1, CIB1,
ENSG00000284626, TIMM22, ADORA2B, AANAT, UBE2O, BAIAP2, AC132872.3, TXNL4A, ABHD8, FOXA3, NXT1, AC073288.2, AL109933.5, MIR5708, ENSG00000253720, RFK, VCF2, FCRL3-AS1, CLCF1, ENSG00000256514, RPS20P28, ANKRD52, RAB3IP-DT, UBR7, GON7,
EMP2, CRLF3, PIGW, MYO19, ENSG00000267396, GRWD1, LOC101929691, ENSG00000279884, WDR6, ENSG00000226435, ENSG00000291192, ADRA1B, RCAN2-DT, TMEM184A, ENSG00000239569, KMT2E, LOC124905237, MAP1LC3C, ENSG00000233387, AP003419.3, AP001804.1, ENSG00000284687, YAF2, PPHLN1, TMT1B,
AC020917.2, CPS1-IT1, FLRT3, STX16, STX16-NPEPL1, ZDHHC8BP, SKIL, LARP1, ENSG00000254042, ZNF346, COL23A1, AF235103.3, DARS2, CENPL, KCNJ11, SLC48A1, ENSG00000267325, ZNF568, ACKR3, ENSG00000233352, MIR7977, CAMK2D, MEGF10, MEGF10-DT, AC002456.1,
PEX1, RBM48, EIF2D, TRIM11-AS1, AKR1C3, SFMBT2, KCTD11, ENSG00000280022, CEP95, Metazoa_SRP, ENSG00000268518, SNAI1, SNORD13P3, LOC124900175, ENSG00000229276, TRGV5P, ASB15-AS1, ARF5, ENSG00000231909, RAVER2, MIR7155, CAPN1, CAPN1-AS1, AP001486.2, SCN8A,
ENSG00000289040, IGF1R, MOB3A, IZUMO4, AC011455.1, ZNF611, ZNF765, ARHGEF3, ZXDC, LOC124909475, ENSG00000284727, ENSG00000290888, AC069307.1, AL450344.3, ENSG00000287541, DKK1, PRKG1-AS1, CALCB, KIF21A, TMDD1, ENSG00000286929, REXO5, ERI2, CPNE2, ENSG00000260148,
LOXHD1, ZNF607, ENSG00000267552, ENSG00000232202, CDC25B, MRFAP1L2, LINC02482, ENSG00000284648, ENSG00000250195, ENSG00000249819, ENSG00000229204, RNU6-1299P, RNU4ATAC18P, CNPY1, PSD3, MORF4L2, ENSG00000231154, AC105271.1, CCDC7, ENSG00000286409, GSTP1, ENSG00000259424, LLGL2, EDAR, ACVR1C,
OSGEPL1, OSGEPL1-AS1, MYO1B, MYO1B-AS1, FZD5, ENSG00000232118, AL096701.3, CLGN, PRKAA1, ENSG00000288911, SAP18P1, SAMD3, PPOX, ENSG00000290115, DDX6, AP004609.3, CLIP1, ENSG00000289302, IGHVIII-26-1, ENSG00000221514, GAS7, ENSG00000278954, TPGS2, KIAA1328, GRIN3B,
YJU2, ENSG00000280247, PPP1R13L, DNAAF3, LOC124904795, AP000248.1, ENSG00000251357, TTLL1, CD80, ACAD9-DT, PLSCR5-AS1, WDR19, ENSG00000249207, NIPBL-DT, NIPBL, ENSG00000289462, PCDHB9, LOC107986524, ATXN7L1, AC009403.3, RGS20, PCAT2, CARNMT1, CTNNA3, HNRNPH3,
PBLD, PHLDB1, SMAGP, ENSG00000259354, AC027796.1, RAI1, CELF5, ENSG00000257800, AKAP19, UCKL1, ENSG00000240216, MED12L, ENSG00000251516, RAB33B, SLC25A4, PCDHB10, BRAF, Z69733.1, TMOD4, ENSG00000226659, TCF7L2, CAPN5, ERP29, TMEM116, IGHVIII-38-1,
ENSG00000228201, FBXL8, LOC101927839, TCF7L1-IT1, BBS5, ENSG00000251569, PANK2, ENSG00000229539, SLC6A6, GASK1B-AS1, AC116337.4, TRAPPC3L, CALHM5, PPP2R2A, NHSL3, HCN3, TUBB8, PRKCQ, PRKCQ-AS1, NMT2, ARHGAP22, ENSG00000291250, AL590807.1, LRRC9, JAG2,
LIG3, C18orf54, STARD6, CBLN2, LINC01191, TTN, PRAME, PRAME-AS, DZIP1L, ZGRF1, TTC33, F2R, ENSG00000225407, ULBP3, GJC3, AC004522.3, DPYSL2, SLCO5A1, ARHGAP39, ZNF250, FAM131C, XKR8, AL512288.1, ORC1, PRPF38A,
MIR320B1, TOMM40L, DESI2, LGALS12, ZNRD2, ENSG00000260233, LINC01490, GLIS2, NECAB2, ENSG00000260420, ABHD15, ZNF587B, MCM3AP, YBEY, Z99774.1, MIATNB, ENSG00000276991, AL645924.1, ANKRD50, LOC105377543, TRBV20-1, ENSG00000289068, SLC39A1, CREB3L4, SNORA63,
INAVA, ARMC5, OSGIN1, AC134312.6, PLAUR, TNNT1, LOC107985792, NEURL2, ADRM1, ENSG00000275942, DENND6B, VIPR1, NDST3, OSBPL3, CDC7, SYT12, RPS20P29, RILPL1, SLITRK6, AL137246.2, TRAV9-2, TCF12, ENSG00000285253, TCF12-DT, DECR2,
NDE1, ABCC11, ZDHHC1, COX11, STXBP4, LTBP4, PRKCG, CNNM4, BACE2, MIR3197, HS3ST1, ENSG00000287778, AC011352.1, AC011352.3, HOXA5, AC100822.1, IFNWP19, FOXJ3, CTBP2, AL157888.1, PRDX5, SIPA1, TSC22D1, TRAV20, RSL24D1,
MARF1, MIR484, AC026471.1, AC079414.3, AC007922.3, POLI, ENSG00000277324, RBFA, AC090360.1, GGCTP1, BTN2A3P, IER3, AL132875.3, TMEM200A, TAS2R2, VBP1, GPN2, TAF12, ENSG00000229388, AC009779.5, C12orf42, TBX3, NRAD1, ENSG00000229246, ENSG00000179362,
SLC30A4, DSEL, DSEL-AS1, GATAD2A, SERTAD1, AC010271.2, BCS1L, ZNF142, ENSG00000253234, RNU6-409P, RN7SL815P, AC007285.2, UQCRB, UQCRB-AS1, LINC02371, FOXN3, IGHV3-15, ANKRD63, TGFB1I1, ENSG00000278928, AC087501.4, TRIM47, TPM4, WDR62, THAP8,
ATAD2B, UBXN2A, GCFC2, AC005034.6, GULP1, TRPM8, RASGEF1C, ENSG00000225914, DOCK5, CLTA, NTRK2, ARMCX6, ENSG00000238164, PUS7L, IRAK4, PTPN11, DAD1, AC010504.1, ZNF829, STPG2, AHRR, ENSG00000253536, MYLIP, ENSG00000184414, ENSG00000289886,
PRKAG2, ENSG00000287185, SYBU, AL356489.1, ENSG00000226825, DVL1, FBXO42, SLC25A44, HAPLN2, RN7SKP49, PIK3AP1, GUCY1A2, RAB12, GALNT14, CNPPD1, GUSBP5, ANKS6, PHF19, FIRRE, LOC107985241, TXNRD1, ITM2B, FOXN3-AS1, CILP, ZNF747,
ENSG00000280132, ITGA3, PICART1, AC012073.1, TACR1, MALL, RALB, CENPB, MIR124-3, ITGB2, AL022328.1, ST6GAL1, AFF1, AC004054.1, DAB2, ENSG00000289699, TRGV2, NDUFAF6, PIR, MAP3K6, CDCA8, IGSF9, P2RX4, ORC6, BLTP2,
LOC284788, ENSG00000275437, AC006547.2, PRRT3-AS1, HYAL2, AC104640.1, AC107222.2, AC005618.1, AC005753.1, AC005753.3, FRMD3, AL592156.2, TAF7L, LAMTOR2, HECTD2, PLEKHA7, ENSG00000290957, MIR130A, PAN2, TPT1, ENSG00000170919, AL138963.4, MTHFS, AC015871.7, OTOA,
AC007922.1, AP000477.2, LOC105374312, ENSG00000284660, AC021055.1, VPS8, ENSG00000290937, RPL5P11, HCN1, ELOVL2, ARID1B, WDR38, PTP4A2, LOC128031832, CLEC12B, AC027290.1, GMFB, DHRS7, ENSG00000259580, LRRC49, IGFBP4, ITGA4, COPS7B, KIZ, FRG1BP,
TMEM50B, ELOVL2-AS1, ENSG00000284724, ENSG00000237073, HNRNPF, AC021573.1, AP002893.1, RAPGEF3, ENSG00000215296, SLC27A2, CORO2B, BCL7C, MIR762, MIR6791, GPR108, MAST1, AC245884.8, SPAST, DDX11L2, ARFRP1, ZGPAT, TWF2, AC097459.1, CSNK1G3, GNPDA1,
SNRPC, CILK1, KHDC1, ZNRF2, SLC4A2, LOC105375875, AJM1, IFI6, CD55, MYRF, AP003392.4, TCHP, TRAV6, TRAV25, TRAV39, THAP10, AC135048.2, ZNF221, MON1A, TWF2-DT, TMEM192, CCDC86P2, ABCB5, TRBV14, FGFBP3,
FGFBP3-AS1, TOLLIP, LOC124903134, ENSG00000258591, RHOV, ENSG00000274798, ENSG00000267278, RGPD8, YTHDF1, MIR1226, MIR1224, PCDHB7, RIPK1, SRSF3, CREB5, FBXO16, TBC1D25, LHX9, PGBD2, MED17, EHD4, PLA2G4E-AS1, TLE3, AMFR, IFI35,
MIR3614, TRAPPC12, IGKV6D-41, INPP1, ENSG00000203416, SH3BP5, C4orf36, ELAPOR2, TCAF1, RPL30P9, GPAT4, ENSG00000253133, SLC16A1, ENSG00000226419, CSDE1, ENSG00000227907, ANKRD13D, PPP1CA, RPS26, AC034102.3, ZBTB39, LINC02418, IGHVIII-82, AC109460.1, KLHDC4,
ROCK2, SLC20A1, ENSG00000237753, ENSG00000225336, SLC25A38, AC104850.2, AC007159.1, CCDC39-AS1, CCDC39, RNU6-661P, MCTP1, ENSG00000285605, GALNT10, OR2P1P, RBM3, AC115618.1, ALPL, TMEM275, EGLN1, DDX21, PKNOX2, PKNOX2-DT, BICD1, BICD1-AS1, DCN,
TMCC3, ENSG00000226968, ELOA2, ATL2, CFLAR, SPEG, SUN5, PCIF1, MIR138-1, RUFY3, AC009570.1, ENSG00000288936, RN7SL592P, JAK2, NT5C1A, ENSG00000287587, ADORA1, ZDHHC5, SGPP1, LTBP2, ENSG00000270993, RAB1A, STK39, RRP1, SFMBT1,
ENSG00000280417, RN7SL698P, LXN, ACTL6A, FAM47E, AC104389.2, LOC101927712, AC007491.1, AC087222.1, ANKRD20A5P, CYP4F35P, AC093702.1, SLC1A4, MIR7157, ITM2C, ENSG00000156273, NR3C1, NIPSNAP2, ARPC5L, LRRC8C, LRRC8C-DT, ENSG00000271949, RIN1, TRAV18, LOC124903398,
CIB2, CSNK2A2, CMTM4, TRPV2, CISD3, ADRA1D, NAPB, FAM47E-STBD1, METAP1, AC093281.2, PCDHA4, CCN2, LINC01013, SYSRN, ENSG00000237158, SFN, LOC124904411, AL359764.3, TMEM80, LRRC10B, DLG2, SPRYD4, AC009396.2, ENSG00000280359, CPNE7,
MC1R, ENSG00000236504, FBXO17, ZNF808, PPIAP63, PTPRA, EPPIN, SEMA3F, ENSG00000289849, SPRY1, LINC01511, MAT2B, H3C9P, USP42, TOMM7, ENSG00000286703, AC010973.1, ENSG00000284620, NCALD, ZHX1, MIR4488, NINJ2, LINC00941, AC010198.1, ETFBKMT,
ENSG00000257415, ENSG00000214222, CDYL2, BANP, PPY, AC110769.1, BOLL, SLC25A17, ZC3H7B, NSA2, GFM2, ENSG00000272277, MPZL1, ENSG00000229093, SLC61A1, CYP27B1, CFAP251, LINC02280, LOC105371031, ENSG00000198211, AC139149.1, ENSG00000287001, HMGN1P6, RN7SKP260, AP001062.2,
EOMES, IDUA, CFAP299, FAM8A1, ENSG00000286885, LINC03040, ENSG00000220347, Z97205.1, CASTOR3P, SH3BGRL3, GALNT18, LINC00937, ENSG00000284673, LINGO1-AS2, TRIM65, AC087289.2, CRACD, RPS23P5, MET, ENSG00000270682, AGO2, ENSG00000280303, JRK, CDKN2B, IARS1,
LINC01409, ENSG00000291215, ZDHHC13, KCNJ5-AS1, ENSG00000211808, IGHV3-72, NEO1, COPZ2, MIR152, PTPRM, ENSG00000266256, AC012456.2, TRABD, AC093298.2, YTHDC2, LINC02863, ENSG00000286171, AC073140.2, SLC31A2, PHC2, PMVK, AL451085.1, TMEM9, ENSG00000289628, COL17A1,
BARX2, FAM66C, ENSG00000291188, ENSG00000278977, AC025048.1, DAZAP1, LSR, ORC4, MBD5, RETREG2, SERPINE2, ABHD5, NIPAL1, CNGA1, TMEM8B, DFFB, RPS6KA1, FAM222A, AL162713.1, TRAV10, SYNE3, SEPHS2, TTC9B, ZNF417, ENSG00000269476,
ENSG00000232098, TMEM18, TMEM18-DT, IGLV1-40, TRIOBP, ENSG00000228791, CPE, SLCO4C1, B3GALT4, SBDS, FAM66B, SLC33A2, FOXD2, MIR4421, THEM4, ENSG00000183586, LOC101927708, ENSG00000284639, NINJ2-AS1, TNS2, GNPTAB, SYNE3-AS1, NETO2, ENSG00000260281, ENSG00000267335,
CGB1, RBMS3, COMMD2, STBD1, ENSG00000289515, TIMD4, PKHD1, EPHA1, ELP1, ABITRAM, INPP5E, KAZALD1, RPP25, LRRC36, KCTD19, ALOX12P2, PEX11G, AC012366.1, GPRIN1, ZFP62, ENSG00000216523, LSMEM1, ENSG00000258256, CA13, RMDN1,
ENSG00000255872, AL590822.1, CSNK1G1, RBFOX1, HS3ST2, KIFC3, RN7SL45P, MAP2K7, AC010336.1, ENSG00000279300, AC010335.1, FRG1CP, ENSG00000291100, MTMR3, WNT7A, ABCC10, MIR4647, DDX11L5, SHB, SPIN1, LOC124902204, ZNF618, AC092794.1, OR10AE3P, RASAL1,
AC125603.3, ENSG00000254279, PLK1, BCL2, HNRNPL, SRBD1, PCGF1, GGT7, RBMS3-AS3, ENSG00000244541, GNAI1, OLFML2A, SH3GLB2, ENSG00000227486, BCAP31, ABCD1, RPL39P28, ENSG00000257360, LINC01829, DLGAP4, PDE9A, ATF4, EIF2B5, ENSG00000272721, AGAP3,
LINGO2, ENSG00000270549, PSRC1, ENSG00000287051, IGHV3-57, LOC101929408, TP53I13, ENSG00000290082, FAM215A, MRPL58, RNF39, CCZ1P1, ENSG00000284707, AC027702.1, WDR37, FGF19, N4BP2L2, CBFA2T3, PCTP, ENSG00000267517, FXYD7, U2AF1L4, ENSG00000188223, PSENEN, ENSG00000267120,
ENSG00000235035, TLR10, SMIM13, ATAT1, POLR2J3-UPK3BL2, POLR2J3, AC083862.2, ENSG00000228089, C1orf56, HMCN1, MRPL35P2, ENSG00000230731, METTL17, RRAD, ENSG00000289378, LINC01726, IQSEC1, ABHD6, ENSG00000249540, ZNF474-AS1, TRMO, AL499604.1, SSNA1, ANAPC2, HEYL,
IGLV4-69, KLHL8, TMCO4, LMNA, AL139081.2, ARIH1, ENSG00000261423, AC004147.1, DLL3, FAHD2A, E2F1, RPL35AP10, DDX60, NFKBIE, ENSG00000287268, RNU7-3P, SNHG26, ENSG00000228953, RBM15, C11orf24, LOC105369363, IGHV3-49, ENSG00000205361, ENSG00000291095, HMSD,
SAXO5, BLOC1S3, LOC124900520, DRD3, PCDHB5, LRRC1-DT, EIF4H, GARIN1A, POFUT3, IL1RAPL2, CMPK1, RBM15-AS1, MMP10, IGHVIII-5-2, LINC02093, NCOR1, GAMT, TRAPPC6A, MIR3130-2, MIR3130-1, MECOM, LRRC1, ZNF316, PRRC2B, MAN1C1,
HDAC7, FKBP11, AC125603.1, POMT2, GSTZ1, TFAP4, LOC107984851, SOX15, ST6GALNAC2, ENSG00000288828, LCT-AS1, ENSG00000214369, ARSA, ENSG00000289244, MIR5787, ENSG00000272710, ENSG00000290410, ENSG00000236281, ENSG00000248050, LINC01231, NDP-AS1, LOC105373220, ENSG00000285846, DNMBP, SSBP4,
ITGA9, SLC12A2, SLC12A2-DT, TRPC7, SBDSP1, LOC101927269, ENSG00000289405, AC083843.2, LOC112268276, ENSG00000255018, MS4A15, CCDC90B, ENSG00000255234, ARHGEF7, AL353704.1, AP1G2, LINC02691, IGHV4-34, FA2H, ANKRD62, LOC100533852, MOGS, AC005041.5, GCA, LOC105369306,
ZBTB11, ZBTB11-AS1, ENSG00000206120, DEPDC1B, ENSG00000287434, ENSG00000250387, DEF6, ITGB8, AC090150.2, FRMD3-AS1, TRPT1, NUDT22, TMEM132B, ENSG00000259161, KIAA0513, ENSG00000289551, SNORD1C, PPP4R3B-DT, PPP4R3B, TMEM185B, ENSG00000233492, PLA1A, HSPA4L, TBC1D9B, ENSG00000226445,
EPHB4, ZC3H12B, ZC4H2, NRP1, ENSG00000289332, USP3, SOS1, EHBP1, EPC2, LYPD6, SATB1, PRSS50, TPRA1, MRAS, KDM1B, SCARA5, TYW2, FAM171A1, ENSG00000277705, EIF1P4, APRT, AC015802.4, AC008738.1, ENSG00000287881, MIR4782,
COPS8, COPS8-DT, ENSG00000228956, CFAP184, TADA2B, TRGV4, KANK1, OLFM1, RPL18AP16, ENSG00000227959, C1orf35, ANO3, ENSG00000254819, DYNC2H1, LINC02684, PHC1, ESPL1, IGHV3-22, SEPTIN4, RNU6-1081P, LSS, MCM3AP-AS1, NELFA, STX18-IT1, MFSD8,
ABHD18, ENSG00000225173, IFT22, LINC01609, ENSG00000289987, STXBP1, UBE2V1P7, AGRN, ENSG00000254855, FAABTP, APPL2, AC078874.1, TSPOAP1, XRCC5, SLC24A3, ENSG00000287430, PKIG, NFATC2, MAP6D1, STIM2, STIM2-AS1, ENSG00000280059, HINT1, CYB5R4, LANCL2,
AL365330.1, AL391844.1, COL13A1, MIR4686, CREB3L1, SHANK2, TMED3, TLE5, LSM4, AC012508.1, AC012508.2, LOC105373604, IFIH1, PCDHB3, CCNE2, EGFL7, CAMK1D, CDH23, HTR7P1, CCDC184, STX2, AC108134.3, ENSG00000278893, CCDC144A, ENSG00000266302,
CCR10, ENSG00000271849, RPS3P4, TRIM26BP, ENSG00000216378, COL22A1, QRFP, TTC34, FUBP1, ENSG00000280379, ADCK1, CRHR1, PPP1R14A, LIN7B, ZNF460, ZNF460-AS1, PKP4-AS1, AL136090.1, ALDH7A1, ENSG00000289760, GPKOW, NFIA-AS2, AL596087.3, ZMIZ1-AS1, GRAMD1B,
ARSB, TRRAP, SRPX, ENSG00000289103, ZBTB7B, TAF3, RNU6-709P, FAM89B, L3MBTL1, NPTXR, LRRC34, LRRIQ4, TPRG1, ENSG00000234076, ANXA5, AC005740.4, PHKG1, RINT1, CCDC171, LOC101929748, ENSG00000288271, ANKRD19P, NADK, USP48, ANXA7,
PHF21A, ATL3, AC009509.2, SPAG9, LINC02965, LINC01963, SNHG11, AP1AR, ENSG00000260526, ATP10B, AC011363.1, ENSG00000253966, DIRAS2, AL589843.1, WHRN, KRT18P49, LINC00850, AMIGO2, PCED1B, PLXNC1, MEG3, AC068726.1, TEKT4, KLF7, MIR7845,
ESPNL, BRWD1, ENSG00000255568, ZNF295-AS1, LINC02614, AC092903.2, FAM86JP, ENSG00000251118, PTPRK, ENSG00000289190, AC004877.1, BAG1, CHMP5, PHKA2, ENSG00000286724, ZMYM3, ENSG00000276892, LOC124903824, FAM111A, FAM111A-DT, LOC100422399, PSMD9, ENSG00000256950, AC069503.4, MTUS2,
ELP5, CTDNEP1, ENSG00000266149, D2HGDH, ZBTB21, MIR8064, CCNI2, KCNQ5-AS1, LOC105377918, CUX1, GALNT11, AC062004.1, GEM, AC016405.2, NFIB, CROCCP2, NBPF3, EDN2, AL355870.1, LINC01074, RYR3-DT, TWSG1, TWSG1-DT, TNFRSF11A, ZNF559,
ZNF559-ZNF177, RTBDN-AS1, ENSG00000236008, AL022323.2, AC093418.1, LOC124906284, PLOD2, ENSG00000241651, ELOVL7, AC090186.1, CEP104, NOX4, H3P34, ZC3H12C, BBS10, TRAV8-4, AC022929.2, ZNF875, COX7A2L, HDLBP, DHX35, ENSG00000261431, AL023803.3, LINC02213, PCDHAC1,
MIR4645, TSPAN33, LAMC3, EPB41, NAP1L1, TBX21, ACVR1, UPP2, MRPL1, MIR2113HG, CYP4A44P, ZNF687-AS1, ENSG00000255045, FAM124A, HOMEZ, AL049874.3, GDPD1, FSIP2, ENSG00000226747, PSMA7, ENSG00000250705, SGCE, PEG10, UBE2A, ELOVL1,
ENSG00000288772, ACP2, CIT, CSK, ZNF592, BRD7, AC007493.2, ARHGAP27, LRRC46, MRPL10, PRKCE, ENSG00000230051, MICALL1, DOCK3, MIR4787, PIK3CB, ENSG00000111850, PLAGL1, CLN3, ENSG00000261832, MIR1199, DNAAF9, MIR1243, SDHA, CCDC127,
ENSG00000260774, ENSG00000286001, RPSAP71, SNORA70J, RPL10P8, TRBV5-7, ENSG00000186301, POGK, TOR1AIP1, AL353708.3, GRIA4, RPL13AP21, COCH, MYO5B, ZNF536, AC005597.1, TMEM150A, ENSG00000231703, CABIN1, KIT, ENSG00000286048, PCDHA11, RNU6-1286P, VAV2, SATL1,
PIK3C2B, RN7SKP132, SELENOS, EEF2, WDR88, LENG9, PPDPF, PDXK, MTUS1, RDH10, RPL7, TMCO1, SIPA1L2, CELF2, PCGF5, CHRM4, TMEM216, ENSG00000258285, CAMKK2, TANGO6, SEPTIN9, AP001033.3, SEPTIN2, POLDIP3, Z93241.1,
RNU12, GYG1, NSG1, CCZ1, ENSG00000289285, TMEM200B, ENSG00000274562, CDKN1C, STIP1, ENSG00000289486, ABTB3, CDC50B, SECISBP2L, NTHL1, TSC2, ALKBH5, CYP1B1-AS1, ENSG00000281162, USP4, BBS12, ENSG00000224786, AC008667.3, AC008667.4, CLU, S100A14,
H3-3A, IPO7, LHFPL6, IGHVII-49-1, HSBP1L1, MMP24OS, LINC02032, AL359852.2, ADAP1, TOX-DT, TOX, INIP, GNB1, TRAV3, IGHVIII-16-1, SGSM2, DLG4, DPP9, PHLDB3, ENSG00000291067, ENSG00000242816, ENSG00000279698, IRF1, WWC1, ENSG00000284829,
ENSG00000231150, ENPP1, HINT2, GPSM2, ENSG00000254799, ALDH3B1, TMEM260, ZNF821, TSR1, ENSG00000289388, MIR4521, C17orf113, CCDC178, CYP1B1, GPR35, ENSG00000236527, LOC124909426, ENSG00000249755, CXXC5-AS1, FAM193B, ENSG00000272459, LIN28B, AC010973.2, EIF4EBP1, MTDH,
KANTR, ENSG00000224620, EPHX1, ITGA8, NRBF2, ENSG00000256720, BORCS5, LOH12CR2, CABP1-DT, EIF1, ENSG00000228590, ITGA6, RBM39, TRAPPC10, ENSG00000215478, CSRNP1, QDPR, PRP4K, AL138831.1, LST1, LIN28B-AS1, ENSG00000290011, ENSG00000253535, TUBB8P1, NIBAN2,
RNA5SP502, SLFNL1, DAB1, MIER1, PRPF38B, ENSG00000290126, ZMIZ1, RRP8, ILK, AC091564.2, MTCH2, ITPR2, ENSG00000258570, IRX6, PITPNA, ENSG00000265907, DCC, AC016383.1, PGPEP1, AGBL5-AS1, ENSG00000274381, ANKRD55-AS1, ARL14EPL, LINC00240, MRPS28,
AP002982.2, ENSG00000204060, TTC7B, ZNF442, CNOT11, RNU6-1236P, ENSG00000248727, RN7SL771P, FUNDC1, GLOD5, ENSG00000289457, KAT6B, WNT5B, MBD2, PIN1, PIN1-DT, DCUN1D4, KIAA1191, RBM24, ENSG00000287559, ENSG00000288812, OARD1, ZYG11A, BCAR3, WIF1,
PIGH, ATP10A, ENSG00000275944, LOC107985074, PURA, GUSBP2, IL6, PABIR1, LCN10, EMC9, ENSG00000260608, MIR1238, RNU7-140P, B3GNT7, PKIB, TRIM14, LOC100129291, AL359915.1, LINC01780, IKBKE, FGFR3P6, INPP5A, ACY3, SIK3, AP000936.1,
NRAV, FKBP3, FRMD5, LOC124904154, SLC52A3, ENSG00000242507, SLC19A1, AC092053.2, PDGFC, ENSG00000249421, TSPAN17, SSU72, SSU72-AS1, CNN3, ATP1B1, PRTFDC1, ENSG00000285859, AL512598.1, SYT7, PPM1H, CSRP2, ENSG00000291041, TRPC4, ENSG00000287477, AC015712.1,
GCAWKR, FAM20A, AC114730.1, ENSG00000289872, JAM2, SNRK, NFYA, SLC35F1, AC018638.7, DENND3-AS1, DENND3, AL450267.1, NHS, TRAV35, ABHD4, AC243965.2, ENSG00000258408, AC133552.5, ADGRG3, PSMD8, SLC1A5, CIMIP2C, XDH, THADA, AQP7B,
ENSG00000261522, LOC100133920, ANKRD44, PCDHA8, ENSG00000227383, ENSG00000279609, ARHGEF6, AC079385.2, MCF2L, AP000553.3, ENSG00000277509, AC105935.2, HNRNPH1, TRBV9, MSC-AS1, MSC, GLIPR2, OLFML2B, ACBD5, MRGPRF, ENSG00000232117, ENSG00000225249, IGHV3-7, GREB1, ENSG00000225979,
IKZF2, AC079610.1, CDH22, IL12A-AS1, CXCL3, FAXC, TRIM4, PPP1R42, ENSG00000232983, NDUFB11, RBM10, CEP350, AL353708.1, AL160291.1, MRTFB, PTGES3L-AARSD1, RUNDC1, PTGES3L, SLC38A10, LOC112268208, GAREM1, ENSG00000264845, RNU6-743P, MIR1281, EP300,
BIK, FNDC3B, UBA6, UBA6-DT, LINC02615, RUNX2, ENSG00000271857, TPBG, DNAJC16, CATSPER4, ENSG00000286073, ADSS2, ITPK1, TMEM266, N4BP1, ENSG00000289119, NKD1, ENSG00000227036, SMAD7, SLC9A8, ZFYVE28, CFAP99, SEL1L3, ARSK, SKIC3,
H2BC8, H2AC8, ENSG00000286875, PDGFA-DT, FOXP2, MYC, PHF8, ARHGEF2-AS2, NUAK2, ATAD1, CFL1P1, AL158195.1, ENSG00000280129, TAT-AS1, SLC13A5, TMEM106A, ENSG00000167774, RPS28, NDUFA7, ZNF814, ORC2, ENSG00000183308, GTSE1, GTSE1-DT, SGCZ,
SCRIB, HAUS6, CEMIP2, WRAP73, SNHG12, SNORA16A, AC116534.1, KIRREL3-AS3, ENSG00000255900, AC006065.4, IGHV3-52, PEG3, ERFE, ATP5MFP1, ENSG00000291153, SOFU1, GSDMC, MAGED1, FHL1, SRSF10, IL6R, PRLHR, ESRRA, BICDL1, CDADC1,
ATP5PDP1, DUSP14, PREB, AC064856.1, NCOA5, RAD1, MACC1, GIRGL, PMS2P4, TRBV29OR9-2, ENSG00000172014, SLC9A1, ENSG00000240667, SRP9, SNORA74C-1, PDGFD, GPATCH2L, RHCG, ENSG00000264057, ASF1B, ADGRL1-AS1, ENSG00000285925, GAL3ST1, ANAPC10, ENSG00000224157,
ETV1, TRBV5-1, WDR5, ENSG00000273249, ENSG00000274579, CR2, ENSG00000287528, IGHV1-3, AC009292.2, RAB11FIP3, DBNDD1, UPF1, SERTAD3, TMEM145, ZNF416, NCOA1, ENSG00000225216, RNF228, RBCK1, DNMT3B, UBA5, ACAD11, ABCE1, ENSG00000285713, PCDHA5,
H4C5, HSF2, POLR2J, AC091736.1, VPS37A, CNOT7, CDKN2C, STAMBPL1, PAK1, AP003680.1, IGHV4-4, IGHV4-39, DRC4, ENSG00000263684, ENSG00000289110, ENSG00000263125, HOMER3, DEFB123, ENSG00000234928, LRRFIP2, ENSG00000290046, C3orf80, TGFBI, PHACTR2, TMEM242,
ENSG00000271040, GGH, LOC105373334, ADK, ENSG00000254456, CPSF7, SDHAF2, ENSG00000256591, KMT5B, HYOU1, PTPN6, ARPC3, RN7SL209P, AL023881.1, RBBP6, MIR22, ATP8B1-AS1, STAM2, AC079790.2, AC078883.2, ENSG00000231933, ENSG00000270330, LOC101928940, ATP6V1FP2, ENSG00000289510,
USP12, IGHV1-24, CTDSPL2, PDE8A, ENSG00000259275, ACSM1, UNC13D, SUGP1, MAU2, TTC7A, CREG2, KIAA2012, ATP9A, ZFP64, CLDN14, ENSG00000232065, HMGCR, AC008897.2, JARID2, AFDN, SH2D4A, PTK2, CITED4, ENSG00000290578, AP3M1,
AGAP2, RALGAPA1, ALDH3A1, PTH2, MCFD2, NDUFB3, HYCC2, ZNF217, ENSG00000224465, AZI2, ZCWPW2, ENSG00000283563, CDHR2, STRA8, GCNT1, LANCL3, RSRP1, SLC6A9, RNPEP, ENSG00000236993, CDK2AP1, PLCB2, SMIM7, ENSG00000268790, EGLN2,
ENSG00000228350, AC005609.5, JARID2-AS1, SMPD2, PPIL6, AC002064.1, ESYT2, AL121988.1, GPR37L1, UNC5B, ENSG00000280320, ENSG00000230641, TRAV16, TMEM38A, DPF1, TAF1B, REL, REL-DT, R3HDM1, ITGA9-AS1, ENSG00000244153, NCK1, NCK1-DT, ELF2, VNN3P,
KIAA1549, ATP6V0E2, ATP6V0E2-AS1, ACTL8, MIR202HG, MIR202, RTN1, LINC00324, CDK5RAP3, ENSG00000234350, ERICH2, UBE2E1, LSM2, ENSG00000288792, IFRD1, SLC6A8, AURKAIP1, AL031432.3, SMCP, SMTNL2, PTBP1, CYS1, POFUT1, PLAGL2, TPD52L2,
ENSG00000290226, FBXO7, CLSTN2, PDZD2, PTCD2, CSNK1A1, HSP90AB1, PDGFA, TRGV3, GDPD2, MPP7, CD81, AP003064.1, LOC124902888, ENSG00000256994, ATOSA, ACOX1, TEN1, TEN1-CDK3, MTCL1, LRRC3, LRRC3-DT, BTNL12P, VWA5B2, AC068672.1,
FAM225B, ENSG00000290735, TIMM8B, SDHD, ENSG00000255292, ENSG00000236711, TMED8, SAMD15, SNW1, ENSG00000228757, ZNF385C, MGC16275, TTYH2, SEPTIN9-DT, AC023983.2, TSEN34, UGP2, ENSG00000289943, PELI1, ENSG00000232515, ENSG00000242262, CRHR2, AC008060.4, ENSG00000282996, RAB1B,
SIK2, CCT2, ENSG00000271190, MBOAT7, LOC100420006, PALLD, DEK, FIG4, AK9, HNF4G, PPP1R26, AP1S2, ENSG00000289237, MAX, TNFRSF12A, CLDN6, SETD1A, NHERF1, ENSG00000266036, MIR3615, GRIN2C, SLC25A10, AC005789.1, ENSG00000289077, LOC124905134,
ENSG00000288996, TNIP2, AK3, AL353151.2, ENSG00000227141, CUX2, AC002551.1, AC135048.3, PTGER1, CHGB, EMID1, TAFA5, ISY1, ISY1-RAB43, DIPK2A, KIF13A, SLC29A1, TUBE1, FAM229B, CAPZA2, LPAR1, ILF2, MINPP1, ENSG00000286445, AC135050.3,
RENO1, ZNF761, TPM3P9, TBC1D14, FAM151B, FAM151B-DT, PCDHB14, ENSG00000279983, HMMR, NUDCD2, LINC01558, SNORA44, LCE3A, ACBD7, IGHV4-59, MAP1A, TMED1, C19orf38, MIR1245A, MIR1245B, HIRA, DLEC1, RNU6-550P, ATG12, AP3S1,
AL137003.2, ENSG00000237274, ALDH1B1, ENSG00000215864, HPS6, PWWP2B, ENSG00000255121, IFFO1, ENSG00000234267, LINC01551, LINC01550, SEMA6D, RARA, ENSG00000284746, NUDT18, RALGDS, TTC13, ARV1, ARL3, SFXN2, TSPAN4, KDM2A, TENM4, PTHLH, AC089983.2

Transcription factor: CTCF (CCCTC-binding factor)
